# negative regulation of translation in response to endoplasmic reticulum stress

Organism: Mus musculus
Source: Gene Ontology annotations
Aspect: biological process
Evidence codes: IDA direct assay; IEA electronic annotation; IMP mutant phenotype; ISO sequence orthology

Any process that stops, prevents, or reduces the frequency, rate or extent of translation as a result of endoplasmic reticulum stress.

Genes annotated directly (4):
- Map3k20 (mitogen-activated protein kinase kinase kinase 20): involved in, ISO
- Dnajc3 (DnaJ heat shock protein family (Hsp40) member C3): involved in, IEA; ISO
- Sesn2 (sestrin 2): involved in, IMP PMID:24947615; IEA; ISO
- Eif2ak3 (eukaryotic translation initiation factor 2 alpha kinase 3): involved in, IDA PMID:9930704

Identifier: GO:1902010
Synonyms: down regulation of protein biosynthetic process involved in ER stress response; down regulation of protein biosynthetic process involved in response to endoplasmic reticulum stress; down regulation of protein biosynthetic process involved in response to ER stress; down-regulation of protein biosynthetic process involved in ER stress response; down-regulation of protein biosynthetic process involved in response to endoplasmic reticulum stress; down-regulation of protein biosynthetic process involved in response to ER stress
Parent terms: is a negative regulation of translation in response to stress; is a regulation of translation in response to endoplasmic reticulum stress
